# ZNF445

Organism: Homo sapiens
Source: miEAA, miRTarBase mature

microRNAs (41):
hsa-miR-4421 hsa-miR-504-5p hsa-miR-6797-3p hsa-miR-4483 hsa-miR-1293 hsa-miR-6815-3p hsa-miR-371a-5p hsa-miR-4292 hsa-miR-363-5p hsa-miR-1285-3p hsa-miR-1253 hsa-miR-145-5p hsa-miR-2115-5p hsa-miR-6865-3p hsa-miR-6766-5p hsa-miR-371b-5p hsa-miR-6770-5p hsa-miR-10a-5p hsa-miR-3187-5p hsa-miR-6832-3p hsa-miR-939-3p hsa-miR-616-5p hsa-miR-6791-5p hsa-miR-5195-3p hsa-miR-6860
hsa-miR-6076 hsa-miR-505-3p hsa-miR-4793-3p hsa-miR-612 hsa-miR-3620-3p hsa-miR-339-5p hsa-miR-181a-5p hsa-miR-6745 hsa-miR-6756-5p hsa-miR-5699-3p hsa-miR-373-5p hsa-miR-5189-5p hsa-miR-10b-5p hsa-miR-7703 hsa-miR-372-5p hsa-miR-6802-3p
